# WAY-388451

Organism: Homo sapiens
Source: Probes & Drugs

Targets (4):
- GLI1 (GLI family zinc finger 1): biochemical pActivity 5.1
- LMNA (lamin A/C): biochemical pActivity 5.95
- MAPT (microtubule associated protein tau): biochemical pActivity 4.65
- RORC (RAR related orphan receptor C): biochemical pActivity 4.95
